Pathway: Bevantolol Action Pathway
Species: Rattus norvegicus
Database: PathWhiz, Enrichment Map gene sets
Identifier: PW000645
Note: members projected from human orthologs

Genes (39):
Abcc8, Adrb1, Kcnh2, Cacna1g, Kcne1, Kcne2, Atp1b2, Scn5a, Kcna5, Kcnj2, Kcnj5, Atp1b1, Fxyd2, Cacnb1, Atp1a2, Atp1a3, Cacna1c, Atp1a1, Hcn4, Dlg1, Kcnj3, Sntb1, Atp2a2, Atp1b3, Kcnj4,
Kcnq1, Kcnk1, Tpm2, Kcnj8, Atp1a4, Cacna2d2, Kcnj11, Kcnd3, Cacna1h, Slc8a1, Abcc9, Snta1, Chrm2, Prkaca
